# autophagy: decreased (zinc dichloride)

Organism: Saccharomyces cerevisiae S288C
Source: Saccharomyces Genome Database phenotype annotations

Genes whose perturbation gives this phenotype (1):
- ATG41 (Atg41p): null, homozygous diploid, zinc-deficient conditions, atg41-Δ cells are defective for autophagy induced by zinc deficiency PMID:29321173

Parent terms: is a autophagy: decreased
